microRNA set: GGGCUGG
Species: Gallus gallus
Database: miEAA, miRBase Seed family mature

microRNAs (1):
- gga-miR-184b-3p
